# androgen biosynthetic process

Organism: Canis lupus familiaris
Source: Gene Ontology annotations
Aspect: biological process
Evidence codes: IBA biological aspect of ancestor; IEA electronic annotation

The chemical reactions and pathways resulting in the formation of androgens, C19 steroid hormones that can stimulate the development of male sexual characteristics.

Genes annotated directly (4):
- HSD17B2 (hydroxysteroid 17-beta dehydrogenase 2): involved in, IBA
- MED1 (mediator complex subunit 1): involved in, IEA
- SRD5A1 (steroid 5 alpha-reductase 1): involved in, IBA
- SRD5A2 (steroid 5 alpha-reductase 2): involved in, IBA

Identifier: GO:0006702
Synonyms: androgen anabolism; androgen biosynthesis; androgen formation; androgen synthesis
Parent terms: is a androgen metabolic process; is a hormone biosynthetic process; is a steroid hormone biosynthetic process
